Increased Interleukin-2 Secretion MP:0008687
Mus musculus, Enrichr library MGI Mammalian Phenotype Level 4 2024

Set type: genes associated with a phenotype
Resource: http://www.informatics.jax.org/

Genes (42):
Adamts14, Mefv, Stk4, Gnai2, Tnfaip8l2, Itgax, B3gnt6, Ptpn22, Gpr34, Pdcd1lg2, Klrc1, Nfkb2, Pparg, Dtx1, Ppia, Tnf, Tnfrsf21, Prdm11, Stk17b, Cblb, Tnfrsf18, Dmd, Dgka, Dusp22, Ifng,
Nfatc1, Vipr2, Tnfsf10, Rgcc, Sesn1, Stat6, Tax1bp1, Hsh2d, Ndfip1, Il15ra, Socs3, Il20rb, Lgals1, Mbp, Rnf128, Mog, Laptm5
